Organism: Homo sapiens
Source: KEA3, HIPPIE library
Content: binding partners from HIPPIE

Interacting proteins (32):
ANG ANLN CDK9 CUL7 CYLD DISC1 DLG4 ELAVL1 ESR2 EZH2 G3BP1 GRIN1 GRIN2D HECW2 HGS LNX1 MTNR1A MYL12A OBSL1 RAC1 RAD51 RHOA RHOB RHOC RND3
RPAP3 SPHK1 SUMO1 TRIP4 USP28 WWC1 ZNF706

Kinase: CIT (citron rho-interacting serine/threonine kinase)
